Relations of Homo sapiens MT-TD in curated interaction databases, through Pathway Commons

MT-TD interacts with TERT (IntAct) [PMID 19701182].